abnormally localised tail
Xenopus laevis, Xenbase phenotype annotations

An abnormally localised tail.

Identifier: XPO:0103845
Synonyms: abnormal position of tail

Genes whose perturbation gives this phenotype (1):
- mab21l3.S (mab-21-like 3 S homeolog): mRNA injection PMID:22609272
